Organism: Homo sapiens
Source: Harmonizome dataset LINCS KinomeScan Kinase Inhibitor Targets
Set type: small molecule
Association: kinase-small molecule associations by percent inhibition of kinase by small molecule
Measurement: chemical bioactivity

Genes (27):
- SRMS (src-related kinase lacking C-terminal regulatory tyrosine and N-terminal myristylation sites)
- DDR1 (discoidin domain receptor tyrosine kinase 1)
- MYLK4 (myosin light chain kinase family member 4)
- PI4KB (phosphatidylinositol 4-kinase beta)
- PTK6 (protein tyrosine kinase 6)
- RAF1 (Raf-1 proto-oncogene, serine/threonine kinase)
- SLK (STE20 like kinase)
- LCK (LCK proto-oncogene, Src family tyrosine kinase)
- STK3 (serine/threonine kinase 3)
- BLK (BLK proto-oncogene, Src family tyrosine kinase)
- FLT3 (fms related receptor tyrosine kinase 3)
- TGFBR2 (transforming growth factor beta receptor 2)
- SIK1 (salt inducible kinase 1)
- SRC (SRC proto-oncogene, non-receptor tyrosine kinase)
- RIPK2 (receptor interacting serine/threonine kinase 2)
- STK36 (serine/threonine kinase 36)
- CDK8 (cyclin dependent kinase 8)
- EPHB6 (EPH receptor B6)
- MAP4K5 (mitogen-activated protein kinase kinase kinase kinase 5)
- TNK2 (tyrosine kinase non receptor 2)
- CSK (C-terminal Src kinase)
- MAP3K20 (mitogen-activated protein kinase kinase kinase 20)
- CSF1R (colony stimulating factor 1 receptor)
- AXL (AXL receptor tyrosine kinase)
- FYN (FYN proto-oncogene, Src family tyrosine kinase)
- HUNK (hormonally up-regulated Neu-associated kinase)
- FGR (FGR proto-oncogene, Src family tyrosine kinase)

Set: PLX4032
